# Generalized Myotonia of Thomsen

Organism: Homo sapiens
Source: Enrichr library DisGeNET
Set type: genes associated with a disease
Resource: https://www.disgenet.org

Genes (11):
- CFTR (CF transmembrane conductance regulator)
- CIC (capicua transcriptional repressor)
- CLC (Charcot-Leyden crystal galectin)
- CLCN1 (chloride voltage-gated channel 1)
- DMPK (DM1 protein kinase)
- SCN4A (sodium voltage-gated channel alpha subunit 4)
- TRB (T cell receptor beta locus)
- TRBC1 (T cell receptor beta constant 1)
- TRBV16 (T cell receptor beta variable 16)
- TRBV20OR9-2 (T cell receptor beta variable 20/OR9-2 (non-functional))
- TRGV3 (T cell receptor gamma variable 3)
